# PMC5354678-oncotarget-08-10531-s008.xlsx-Chea Down PIK3Ca Altered T test-Unnamed 17

Organism: Homo sapiens
Source: Enrichr library Rummagene signatures
Set type: gene sets mined from supplementary tables of open-access papers
Resource: https://rummagene.com/

Labelled down (18):
EPS15, KRTCAP2, LASP1, LSR, MACF1, MAP3K11, MECP2, PHTF2, PLPP5, PPIA, RHOA, RPS6KA3, SAMD4B, SESTD1, SKP2, SLC39A13, SPG21, ZDHHC20

Study: PMC5354678
